Organism: Homo sapiens
Source: Enrichr library Rare Diseases AutoRIF Gene Lists
Set type: genes associated with a disease
Resource: https://amp.pharm.mssm.edu/geneshot/

Genes (80):
ACE ACTB AGT AMH ANG B2M B3GALT6 BAD BCR BMP4 BMP7 CAPS CAPS2 CAST CD34 CFTR CIC CTBP1 CTU2 DAO EGFR ERAS ESRRG EYA1 FGF12
FGF18 FGF20 FGF9 FOXC2 FRAS1 FREM1 FREM2 GAN GATA3 GATA4 GDNF GFRA1 GREB1 GREB1L GREM1 GRIP1 HIVEP2 HNF1B HOXB1 HSPA4L IGF2 IHH ISL1 ITGA8 KIT
KITLG KY LHX1 LTA MAL MAPK11 MCC MNX1 NLRP3 PAX2 PDGFRA PKD2 PKHD1 POLE POR PTPRF RARS1 REN RET RHD RYR1 SETBP1 SIX5 SLC1A3 SLIT3
SOX10 SRI TUBB WNT5A WT1

Gene list: Potter syndrome
